Organism: Mus musculus
Source: MSigDB 2026.2.Mm, Mammalian Phenotype Ontology

Members (1010):
1700028K03Rik, 1700102P08Rik, 4930447C04Rik, 4930590J08Rik, Abcc12, Abhd2, Acer1, Actc1, Actl7b, Acvr1, Adamts3, Adar, Adcyap1, Adgrg3, Adm, Adrb2, Ago4, Agtpbp1, Aifm1, Akt3, Aldh1b1, Aldh2, Alk, Alms1, Alx3,
Ambra1, Amer1, Amn, Ankfy1, Ankrd31, Antxr2, Apaf1, Apc, Apc2, Apela, Apex1, Aph1a, Ar, Arb2a, Arfgef1, Arglu1, Arhgap1, Arid1b, Arid3b, Arih2, Arsa, Asrgl1, Astn1, Asxl1, Atat1,
Atf4, Atoh7, Atp1b2, Atp2c1, Atp6v0a1, Atp7a, Atpaf1, Atr, Atxn2l, Aurkb, Axdnd1, B3gnt2, Babam2, Bad, Bag3, Bag6, Bax, Baz1a, Bbs1, BC004004, Bcl10, Bcl11b, Bcl2, Bcl2l1, Bcl2l11,
Bcl2l2, Bcl6, Bdnf, Becn1, Bend2, Bhlhe23, Birc6, Blnk, Bmi1, Bmp4, Bmp8a, Bmp8b, Bmpr1a, Bmpr1b, Bmyc, Borcs6, Braf, Brca1, Brca2, Brd1, Brd2, Brd7, Brdt, Brme1, Bsg,
Btbd18, Btg1, Btrc, Bub1b, C1qa, C3ar1, Cables2, Cacfd1, Cacna1a, Cacna1f, Calcrl, Calr, Cant1, Caprin1, Casp3, Casp8, Cast, Cbfb, Cbs, Ccbe1, Ccdc159, Ccdc181, Ccdc34, Ccdc47, Ccdc6,
Ccdc93, Ccin, Ccna1, Ccni, Ccr2, Cd200, Cd22, Cd27, Cd28, Cd38, Cd3e, Cd3g, Cd59a, Cd59b, Cdc20, Cdc25a, Cdca8, Cdh1, Cdh4, Cdh5, Cdk11b, Cdk12, Cdk5rap2, Cdk6, Cdk7,
Cdkn1c, Cdkn2d, Cdx2, Cebpb, Cel, Cep131, Cep135, Cep152, Cep250, Cep55, Cep63, Cep70, Cerkl, Cers1, Cfap61, Cfap65, Cflar, Chd1, Chd4, Chd7, Chd8, Chek1, Chi3l1, Chrna7, Chtf18,
Cirbil, Cit, Cited2, CK137956, Clp1, Clpp, Cngb3, Cnot7, Cnr1, Col1a1, Col2a1, Col5a3, Col8a2, Colgalt2, Comp, Copb2, Copg1, Cops5, Cops6, Coq9, Coro1a, Cox14, Cpap, Cpeb1, Cpeb3,
Creg1, Creld1, Creld2, Crim1, Cry1, Cryaa, Crybb2, Csf1, Csnk2a2, Cst7, Ctcf, Ctdp1, Ctnnb1, Ctnnbip1, Ctsd, Cul1, Cul4a, Cul4b, Cx3cl1, Cx3cr1, Cxadr, Cxcl12, Cybb, Cyp19a1, Cyrib,
Dad1, Daxx, Dcaf17, Dck, Dcn, Dctn1, Ddi2, Ddias, Ddrgk1, Ddx11, Ddx25, Ddx4, Dennd1a, Dhx58, Dhx9, Dido1, Dkc1, Dmrtc2, Dnaaf2, Dnajb9, Dnm1l, Dnmt1, Dnmt3b, Dnmt3c, Dot1l,
Dph3, Drd2, Dsc2, Dsg2, Dspp, Dusp1, Dusp5, Dync1h1, Edar, Edil3, Efhd1, Efnb2, Egr4, Ehd1, Ehd4, Eif2ak3, Eif4g3, Elavl4, Eloa, Emg1, Eml1, Emx2, Enpp2, Entpd5, Epg5,
Epm2a, Epo, Epor, Erbb3, Ercc1, Ercc6l, Erf, Erp44, Esr2, Ets1, Etv2, Etv5, Exo1, Exosc1, Eya1, Faim, Fam161a, Fam72a, Fanca, Fancb, Fanci, Fancm, Far1, Fas, Fasl,
Fat4, Fblim1, Fbln1, Fbxl5, Fbxo24, Fbxo43, Fbxo47, Fcmr, Fen1, Fgf10, Fgf2, Fgfrl1, Fhl2, Figla, Fkbp8, Fktn, Fn1, Fnip1, Fos, Foxa2, Foxa3, Foxi1, Foxi3, Foxn4, Foxp3,
Fras1, Fryl, Fshr, Fstl1, Fundc2, Fxn, Fzd4, Fzd5, G2e3, G3bp1, G6pdx, Gadd45gip1, Gal, Gal3st1, Galnt3, Gata4, Gata6, Gatm, Gba1, Gba2, Gclc, Gclm, Gdf11, Gdi2, Gfra3,
Ggnbp2, Gins4, Gja1, Gjc1, Glis2, Glmn, Glmp, Gm38999, Gm42742, Gmnc, Gmppa, Gng5, Gnl3, Gpat2, Gpr75, Gpx1, Gpx7, Grem1, Gria2, Grn, Gstm1, Gstz1, Gt(ROSA)26Sor, Gtf2a1, Gtsf1,
Guf1, H2-Oa, H3f4, Hadh, Hand2, Hax1, Hcar1, Hdac2, Hells, Hexb, Hexim1, Hif1a, Hip1, Hipk4, Hltf, Hmga2, Hmox1, Hnf4a, Hnrnpab, Hormad1, Hoxa1, Hoxa11, Hpca, Hpdl, Hsd17b7,
Hsf5, Hsp90aa1, Hspa1b, Hspa4, Hspb6, Hspbp1, Htra2, Htt, Hus1, Hyou1, Icmt, Id1, Ide, Igf1, Igfbp1, Igha, Ikbkb, Ikbkg, Il10, Il13ra2, Il15ra, Il34, Il36g, Il6, Il6ra,
Ilf3, Ilk, Immt, Ing1, Ing2, Inpp5f, Ins2, Insm1, Iqgap2, Irf9, Itga1, Itgb1, Ivns1abp, Jun, Kash5, Kat14, Kat2a, Kat7, Katnb1, Kcnj6, Kcnma1, Kcnv2, Kctd19, Kdm1a, Kdm2a,
Kdm2b, Kdm3a, Kidins220, Kif14, Kif18a, Kif20b, Klf10, Klhl40, Kmt2b, Knstrn, Kpna6, Kras, Krt17, Krt18, Lama1, Lama5, Lamb2, Lancl1, Lats2, Lbr, Ldhb, Ldlr, Lect2, Lemd2, Lemd3,
Lep, Lepr, Lgals3, Lgals7, Lgr4, Lhcgr, Lhx8, Lig4, Limk2, Lin7c, Lmo4, Lrp2, Lrrc8a, Lrriq1, Lrrk2, Luzp1, Lynx1, Lzts1, Mad2l1, Mad2l1bp, Mad2l2, Mael, Mafb, Magoh, Malat1,
Manf, Map2k4, Map2k5, Map3k1, Mapk1, Mapk14, Mapk8, Mapkap1, Marveld1, Mast1, Mast4, Matn3, Mboat7, Mcm10, Mcm3, Mcph1, Mdm4, Mecp2, Megf10, Mei4, Meig1, Meiob, Meioc, Meiosin, Meis2,
Mertk, Mga, Micu1, Mir124a-1, Mir124a-1hg, Mir149, Mir202, Mir214, Mir425, Mir592, Mis18a, Mks1, Mmd, Mocos, Mocs2, Morc2a, Morc2b, Morn2, Mov10l1, Mpg, Mpi, Msgn1, Msh5, Msi1, Msrb3,
Mtmr14, Muc13, Muc2, Muc5b, Mybl1, Myc, Mycbpap, Mycn, Myd88, Myh10, Myh3, Myh6, Mymk, Nabp2, Naip1, Naxd, Nbn, Nckap1, Ncoa5, Ncoa6, Ncstn, Ndfip1, Ndst4, Ndufa13, Nedd4,
Neurod1, Nfat5, Nfe2l2, Nfkb1, Nfkb2, Nfkbia, Nfkbid, Nfkbiz, Nhej1, Nkapl, Nlrp1a, Noc4l, Nog, Nol3, Nos3, Notch1, Notch2, Nova1, Npas4, Npm1, Nr1h3, Nr1h4, Nr2c2, Nr2e3, Nr4a2,
Nr4a3, Nrbf2, Nrip1, Ntrk1, Ntrk2, Nudt7, Oas2, Ogg1, Optn, Osr1, Ovol2, Oxr1, Pafah1b1, Pak4, Pald1, Pank4, Papolb, Parg, Park7, Parl, Parp1, Parp14, Pax2, Pax3, Paxip1,
Pctp, Pdcd1, Pdgfra, Pdgfrb, Pdx1, Pea15a, Peli1, Peli2, Pex11b, Pi4ka, Pianp, Pias2, Pick1, Pik3cb, Pink1, Pip, Pitpna, Pitx3, Piwil2, Pkd2, Pkhd1, Pknox1, Pkp3, Plcg2, Plekho2,
Plod2, Plp1, Plp2, Pls1, Pnkp, Pnp, Pnpla6, Polb, Pold1, Pold3, Pole3, Pole4, Polg, Polr1d, Pon3, Por, Pot1b, Pou1f1, Pou2af1, Pou3f3, Pou4f2, Ppard, Ppil1, Ppp1r35, Ppp2r1b,
Ppp2r5c, Ppp3r1, Ppt2, Pramel1, Pramel13, Prap1, Prdm12, Prdx1, Prdx4, Prickle1, Prkaa2, Prkag2, Prkcd, Prkcq, Prkdc, Prkn, Prnp, Prph2, Prr19, Prtg, Psen1, Psen2, Psme4, Ptbp1, Ptgs1,
Ptgs2, Pth, Pthlh, Ptp4a2, Ptpmt1, Ptprc, Pum1, Pycr2, Qrich1, Rac1, Rad51, Rad51ap2, Rad54l2, Raf1, Ranbp9, Rap1gds1, Rasa1, Rb1, Rb1cc1, Rbbp4, Rbbp6, Rbck1, Rbl2, Rbm14, Rbm24,
Rbm5, Rbmxl2, Rbx1, Rel, Rela, Rest, Ret, Rev3l, Rfx2, Rgn, Rheb, Rho, Rhox13, Ripk1, Rln1, Rnaseh1, Rnf138, Rnf139, Rnf186, Rnf216, Rnf7, Rnf8, Rorc, Rpl10l, Rpl22,
Rpl39l, Rps19, Rps27l, Rps6ka5, Rps7, Rrm2b, Rrn3, Runx1, S100a1, S1pr1, Safb, Sall1, Sarm1, Sbno1, Scml2, Sdccag8, Sec23a, Sec23b, Sec61a1, Selenon, Selenop, Selenov, Sema4a, Septin9, Serpina3c,
Serpinb1a, Serpinb9, Sesn2, Setd5, Setx, Sfn, Sgk3, Sgms1, Sh2d3c, Sh3bp2, Sharpin, Shcbp1l, Shh, Shoc1, Sirt1, Sirt7, Six1, Skp2, Slc17a5, Slc18a1, Slc18a2, Slc1a4, Slc20a1, Slc22a3, Slc25a17,
Slc25a31, Slc29a3, Slc40a1, Slc4a3, Slc8a1, Slfn2, Slk, Smad5, Smad7, Smarca5, Smarcb1, Smg1, Sod1, Sod2, Sos1, Sox10, Sox11, Sox30, Sp9, Spag16, Spast, Spata22, Specc1l, Spib, Spidr,
Spint1, Spo11, Spocd1, Sptbn1, Srrt, Ssbp3, Ssh2, Ssr3, St14, Stag3, Stat1, Stat3, Stat6, Stim1, Stip1, Stk38, Stk38l, Stk4, Stk40, Stub1, Stx2, Suco, Sumf1, Sumo2, Sun1,
Sun3, Suz12, Swsap1, Syce1, Sycp2, Syde1, Syk, Syne2, Syngap1, Syvn1, Taf4b, Tafa2, Tal1, Tas1r1, Tasp1, Tbpl1, Tbx1, Tbx4, Tcap, Tcfl5, Tcof1, Tdrd1, Tdrd6, Tdrd7, Tdrd9,
Ten1, Tent5c, Tent5d, Terb1, Terb2, Terc, Tert, Tesmin, Tet1, Tex19.1, Tfam, Tfap2b, Tfap2d, Tfrc, Tgfbi, Thbs1, Thoc1, Thoc2, Thoc6, Thumpd1, Tigar, Timp3, Tjp1, Tjp2, Tle4,
Tlr2, Tlr4, Tlx1, Tmc7, Tmco1, Tmem138, Tmem175, Tmem219, Tmem258, Tmprss12, Tnf, Tnfaip2, Tnfaip8, Tnfrsf18, Tnip1, Topbp1, Tpp2, Tppp2, Tpt1, Traf2, Traip, Trem2, Trim41, Trim54, Trp53,
Trp53bp2, Trp63, Trp73, Trpv5, Tsc1, Tsc2, Tsc22d3, Tsga8, Tsks, Tsn, Tsnax, Ttn, Tub, Tuba1a, Tubb2b, Tubb4a, Tulp1, Tulp2, Tulp3, Twsg1, Txn2, Ubd, Ube2b, Ube4b, Ubr2,
Ubr5, Uchl3, Ucp2, Ugcg, Umod, Uox, Upf1, Upk1a, Usp10, Usp14, Usp17lc, Usp22, Usp36, Usp4, Uvrag, Vac14, Vasn, Vcl, Vegfa, Vps13b, Vps25, Vps41, Washc1, Washc4, Wdhd1,
Wdr4, Wdr62, Wee1, Wfdc15a, Wt1, Xbp1, Xirp2, Xkr8, Xpo4, Xrcc2, Xrcc4, Xrcc5, Xrcc6, Ybx2, Ythdc2, Ywhaq, Zbtb16, Zbtb17, Zbtb18, Zc3h4, Zc3hc1, Zdhhc13, Zdhhc17, Zdhhc19, Zfp106,
Zfp541, Zfp574, Zfp628, Zfp949, Zglp1, Zic2, Zmpste24, Zmym2, Zmym3, Zswim7

Set: MP_INCREASED_CELL_DEATH
increased occurrence of the cessation of function at the cellular level
Exact source: MP:0012556
